# Joubert syndrome 13

Organism: Rattus norvegicus
Source: Alliance of Genome Resources disease annotations
Evidence codes: IEA electronic annotation

A Joubert syndrome that has material basis in homozygous or compound heterozygous mutation in the TCTN1 gene on chromosome 12q24.

Associated genes (1):
- Tctn1 (tectonic family member 1): implicated via orthology, IEA based on TCTN1 (Hsa)

Identifier: DOID:0110982
Synonyms: JBTS13
Parent terms: is a Joubert syndrome
